GO term: tRNA (cytidine-N3)-methyltransferase activity
Species: Rattus norvegicus
Database: Gene Ontology annotations
Description: Catalysis of the reaction: a cytidine in tRNA + S-adenosyl-L-methionine = an N3-methylcytidine in tRNA + H+ + S-adenosyl-L-homocysteine.
Identifier: GO:0052735
Synonyms: S-adenosyl-L-methionine:tRNA (cytosine-3-)-methyltransferase activity; S-adenosyl-L-methionine:tRNA cytosine-3-methyltransferase activity; transfer ribonucleate cytosine 3-methyltransferase activity; tRNA (cytidine-3-)-methyltransferase activity; tRNA (cytosine 3)-methyltransferase activity; tRNA (cytosine-3-)-methyltransferase activity
Parent terms: is a tRNA (cytidine) methyltransferase activity
Aspect: molecular function
Evidence codes: IBA biological aspect of ancestor; IEA electronic annotation; ISO sequence orthology

Genes annotated directly (3):
- Mettl8 (methyltransferase 8, tRNA N3-cytidine): enables, IBA; IEA; ISO
- Mettl6 (methyltransferase 6, tRNA N3-cytidine): enables, IEA; ISO
- Mettl2a (methyltransferase 2A, tRNA N3-cytidine): enables, IBA; IEA; ISO
